Organism: Xenopus laevis
Source: Gene Ontology annotations
Aspect: cellular component
Evidence codes: ISS sequence or structural similarity

Genes annotated directly (2):
- esyt2.L (extended synaptotagmin-like protein 2 L homeolog): located in, ISS
- esyt2.S (extended synaptotagmin-like protein 2 S homeolog): located in, ISS

Further genes annotated to more specific terms (7):
- sacm1l.L (SAC1 like phosphatidylinositide phosphatase L homeolog)
- tmem41b.L (transmembrane protein 41B L homeolog)
- saraf.S (store-operated calcium entry-associated regulatory factor S homeolog)
- clcc1.S (chloride channel CLIC-like 1 S homeolog)
- pdzd8.S (PDZ domain containing 8 S homeolog)
- tmx2.S (thioredoxin related transmembrane protein 2 S homeolog)
- psen2.S (presenilin 2 S homeolog)

GO term: organelle membrane contact site
A zone of apposition between the membranes of an organelle with another membrane, either another membrane of the same organelle, a membrane of another organelle, or the plasma membrane. Membrane contact sites (MCSs) are structured by bridging complexes. They are specialized for communication, including the efficient traffic of small molecules such as Ca2+ ions and lipids, as well as enzyme-substrate interactions.
Identifier: GO:0044232
Synonyms: MCS
Parent terms: is a cellular anatomical structure; part of organelle
Child terms with annotated genes: mitochondria-associated endoplasmic reticulum membrane contact site (5); endoplasmic reticulum-plasma membrane contact site (4)
